ZNF263 (zinc finger protein 263)
Homo sapiens, ChEA3 tissue library, liver

Content: genes co-expressed with the factor in samples of this tissue

Co-expressed genes (300):
TIGD7, SLC7A6OS, AKAP8, AC068134.10, MSTO2P, ZSCAN9, MKS1, AKAP8L, PLCG1, PLD2, ZNF202, RP13-685P2.7, WDR6, BTN2A3P, WDR27, ZMYM3, CCAR2, SAFB, ZNF449, GGA3, SF3B1, ZDHHC7, GNB3, SMPD4, FMNL2,
VPS33B, RANP4, POFUT2, ERCC3, ZNF738, HMGN1, SUPT7L, EDA2R, SLC25A14, IST1, ZNF692, IWS1, RP11-746P2.3, SUPT3H, RP11-49C9.2, RPS7, DDX31, ANKZF1, MTHFSD, ZNF391, KCTD5, PRPF4, DDX56, KHDC4, ZNF222,
CD2BP2, NAGPA, CCT3, UBQLN4, COG4, CSNK1D, APTX, BRICD5, AL590762.7, PELP1, ZNF419, ZNF547, DDOST, AEN, CHST10, CNOT11, ZNF84, JMJD6, FANCG, VTI1BP3, POLG2, ATG4B, WASH2P, ZSWIM3, KRTDAP,
MAP4K4, PGBD1, AC112497.1, ACIN1, MEX3A, AC019097.7, MTA3, RBMS1, BRD2, ASXL1, TRIB2, ZNF304, ADPGK, NAP1L4P1, ZNF607, BRD7, SLC25A36, THOC6, ZNF165, MSTO1, METTL3, MAPK8IP3, PRPF40A, RP11-583F2.6, NAT9,
ANKRD23, AZIN2, PPP1R8, LHX1, CYP4F33P, QARS, DUSP12, MAGED4B, ZNF841, SLC9A6, STK36, MYH3, TAF1C, PRPF39, ZC3H18, SSR2, FAM219B, PTPDC1, HNRNPH3, VN1R48P, HSPB1P1, TPD52L2, GARIN1A, KLHDC4, SSB,
UGGT1, DPP10, DLG3, ALDH18A1, ACTR5, ARFGAP1, CDK5RAP1, KAT8, DCAF12L2, GPC3, UBC, IGF2BP2, UTP6, GTF3C1, STK39, ANKS3, ZNF204P, PYCR1, TSC1, RNPS1, RP11-281O15.7, PRCC, SPG7, TOP3B, TCERG1,
RP1-159A19.3, ZNF213, ZBTB9, DDIT3, ZNF223, ZNF256, HARS2, OTUD3, HMGXB3, RCC1, TRIP10, HTATSF1, PHF23, AL513523.1, AL513523.2, ZNF251, PRKRIP1, MMS19, MIA, PDCL3P4, IGF2BP1, KARS1, VPS33A, DHX38, SUPT5H,
RANBP3, ZNF432, CCNL2, SFSWAP, AC010468.1, SLC29A2, DDX42, HSF2, TNPO2, PABPN1, SLC39A7, TIGD4, CT45A11P, RP11-100G15.7, MRPL40P1, OCRL, QPCTL, NCAPD2P1, FNBP4, IQCB1, RSL24D1P3, ZNF711, SETD4, PTOV1, ZBTB40,
EPCAM, BTN2A1, DMAP1, AC005517.3, SLC7A6, ZBTB12, FO538757.1, ZDHHC9, OFD1, FAF2, ZNF767P, RP11-569G9.7, KDM5C, CDRT4, RP1-203P18.1, ZNF614, XXBAC-B562F10.11, RP4-733B9.1, SUGP1, NPIPA1, GTPBP4, AC004985.12, CCDC93, MOSPD1, SDHAP3,
RNF40, EIF2B4, CCNJ, PIGU, AC125238.3, PDIA6, HNRNPDL, ZNF443, AC090954.5, RP13-39P12.2, HNRNPA3P3, RALGAPB, SRP68, ALDH7A1P4, RCE1, NCBP2, AF003529.2, DOCK3, CPSF4, NFRKB, TSN, SF3B2, ZNF14, RP11-59O2.1, RP11-397A15.4,
ZNF668, TMED3, RP3-437C15.1, MAP3K7, ELP1, NRF1, RP11-639F1.2, ZSCAN2, CLDN18, RBM39, RBM6, CTC-512J14.1, LA16C-360H6.2, AC018641.7, EME2, SIN3B, POLR3E, MYCN, RP5-1068H6.1, MTMR8, YTHDF2, TTLL4, MEX3C, KCND1, MIER2,
RPL6P5, YTHDF1, GPR119, RHBG, MAGED1, RP1-52J10.9, SLC26A6, CFAP73, RP11-160N1.11, PHYHIPL, EIF2B5, ADPRS, PLEKHH1, RPL39P3, PHF1, HMGN2P15, HDAC2, GPN2, CPNE1, CCT6A, RAB24, RPN2, TRIM27, AC016700.6, SUGP2
